# Lung v1-L1-Alveolar Epithelial Type 1

Organism: Homo sapiens
Source: Enrichr library Azimuth 2023
Set type: marker genes of a cell type
Resource: https://azimuth.hubmapconsortium.org/

Genes (9):
- SPOCK2 (SPARC (osteonectin), cwcv and kazal like domains proteoglycan 2)
- LMO7 (LIM domain 7)
- RTKN2 (rhotekin 2)
- DST (dystonin)
- ARHGEF26 (Rho guanine nucleotide exchange factor 26)
- SCEL (sciellin)
- GPRC5A (G protein-coupled receptor class C group 5 member A)
- AGER (advanced glycosylation end-product specific receptor)
- LAMA3 (laminin subunit alpha 3)
